protein kinase C inhibitor activity
Bos taurus, Gene Ontology annotations

Binds to and stops, prevents or reduces the activity of protein kinase C, an enzyme which phosphorylates a protein.

Identifier: GO:0008426
Synonyms: diacylglycerol-activated phospholipid-dependent PKC inhibitor activity; diacylglycerol-activated phospholipid-dependent protein kinase C inhibitor activity; PKC inhibitor activity
Parent terms: is a protein serine/threonine kinase inhibitor activity
Aspect: molecular function
Evidence codes: IEA electronic annotation

Genes annotated directly (1):
- HSPB1 (heat shock protein family B (small) member 1): enables, IEA
